Organism: Homo sapiens
Source: Harmonizome dataset GeneRIF Biological Term Annotations
Set type: biological term
Association: gene-biological term associations from literature-supported statements describing functions of genes
Measurement: association by literature curation

Genes (284):
ACKR1, ACKR2, ACTR2, ACTR3, ADAM15, ADH5, ADRB2, AGTR1, AIRE, AKT1, ALB, ANGPT1, ANGPT2, ANXA2, APBA1, APOE, AQP1, ARC, ARF6, ARFGEF2, ARHGDIA, ARV1, ARX, ASAP1, ASAP3,
ATM, ATP2A3, ATP5F1B, ATXN1, AUNIP, AXIN1, BACE1, BAD, BAX, BCAR1, BSG, C3, C9orf72, CA2, CAMK2G, CAV1, CCDC88A, CCDC91, CCL2, CCL20, CCL26, CCR5, CD36, CD47, CDC42,
CDH1, CDH5, CDK1, CDKN2A, CENPE, CENPT, CFTR, CLCN1, CLCN3, CLCN5, CLDN16, CLIC3, CLPB, CLTC, CLU, COP1, CPB1, CPB2, CSF1, CSK, CSPG4, CUL3, CXCL12, CXCL8, CXCR4,
DCTN1, DDR1, DNAH1, DNM1L, DOCK1, DRC1, DRD2, DYNLL1, EFNB2, EGFR, EGLN2, EIF4E, EIF4ENIF1, ENG, EPHB2, EPHB4, ERBB2, ERG, EZR, FEN1, FGD5, FGF1, FKBP15, FLNA, FOXO1,
FOXP1, FOXP2, FRMD7, GCSAM, GDAP1, GGA1, GGA2, GLRA1, GNAL, GOLGA4, GOSR2, GPR119, GPR39, GRID2, H2AX, HASPIN, HCRT, HDAC6, HGF, HIF1A, HMGB1, HNMT, HRH2, HSP90AA1, HTT,
HVCN1, ICAM1, IGF1, IL1B, IL1RN, ITGA4, ITGA6, ITGAL, ITGAM, ITGAV, ITGB2, ITGB3, JPH3, KCNA2, KCNA5, KCNE1, KCNH2, KCNMA1, KCNQ1, KIF11, KIF18A, KIF21A, KIF22, KIF2A, KIF2B,
KIF2C, KIF5A, KPNA1, KPNB1, KRAS, LINGO1, LRP8, LRRC59, LRRK2, LYN, MAPT, MATK, MCC, MERTK, MGARP, MIR100, MIR146A, MIR182, MLXIPL, MMP1, MMP9, MRTFA, MSMB, MYO19, MYO1A,
NCKIPSD, NDC80, NET1, NIN, NKX2-1, NOS2, NOS3, NPC1, NPC2, NR3C1, NRXN1, NTRK2, ORAI1, PGK1, PGR, PIK3CG, PINK1, PKD2, PLS3, PLSCR1, POLG, PPL, PRKAA1, PRKAB1, PRKCA,
PRKN, PRRT2, PTH, PTH1R, PTK2, PTK2B, PTPN1, PTPN11, PXN, QPCT, RAB27A, RAB7A, RAC1, RANBP1, RANBP2, RAPH1, RASGRF1, RASGRF2, RCC2, RELA, RELN, RETN, RHAG, RHBG, RHCG,
RHOA, RHOT1, RHOT2, RLN1, RMDN3, S1PR1, SCN1A, SCN4A, SCRIB, SFTPC, SGCE, SKA1, SKAP1, SLC12A2, SLC16A1, SLC16A2, SLC18A2, SLC1A3, SLC26A5, SLC2A1, SLC30A7, SLC37A4, SLC4A11, SLC6A3, SLC7A5,
SLC7A8, SLC9A1, SMURF1, SNX27, SNX4, SNX6, SP1, SPAG5, SPDL1, SPHK1, ST14, STARD3, STIM1, TEK, TGFB1, TIMELESS, TIMP1, TIPIN, TNF, TNNC1, TOR1A, TP63, TPM2, TRPC5, TRPC6,
TSPAN8, TUBA1A, UPK1A, VEGFA, WDPCP, WNT5A, YBX1, ZDHHC8, ZYX

Gene list: movement
